Disease: Precursor B-Cell Lymphoblastic Leukemia-Lymphoma
Species: Homo sapiens
Database: Comparative Toxicogenomics Database
Identifier: MESH:D015452

Marker or mechanism genes (17):
- AHR (aryl hydrocarbon receptor): PMID 35687267
- ATF7IP (activating transcription factor 7 interacting protein): PMID 24413735
- CCN2 (cellular communication network factor 2): PMID 24154679
- CRLF2 (cytokine receptor like factor 2): PMID 24141364
- DUX4 (double homeobox 4): PMID 27019113
- ETV6 (ETS variant transcription factor 6): PMID 15217836, 24413735, 25807284
- GATA3 (GATA binding protein 3): PMID 24141364
- IDO1 (indoleamine 2,3-dioxygenase 1): PMID 35687267
- IKZF1 (IKAROS family zinc finger 1): PMID 24141364
- ISX (intestine specific homeobox): PMID 35687267
- MGA (MAX dimerization protein MGA): PMID 24413735
- PAX5 (paired box 5): PMID 24013638, 30643249
- RUNX1 (RUNX family transcription factor 1): PMID 15217836, 24413735
- STAT3 (signal transducer and activator of transcription 3): PMID 19796711
- TCF3 (transcription factor 3): PMID 19246562
- TDO2 (tryptophan 2,3-dioxygenase): PMID 35687267
- TNFSF8 (TNF superfamily member 8): PMID 9058727
